Organism: Rattus norvegicus
Source: Alliance of Genome Resources disease annotations
Evidence codes: IEA electronic annotation

Associated genes (1):
- Snx27 (sorting nexin 27): implicated via orthology, IEA based on SNX27 (Hsa)

Disease: Damseh-Danson neurodevelopmental disorder
An autosomal recessive intellectual developmental disability that is characterized by global developmental delay apparent from infancy and that has material basis in homozygous or compound heterozygous mutation in the SNX27 gene on chromosome 1q21.
Identifier: DOID:0051092
Synonyms: NEURODEVELOPMENTAL DISORDER WITH SEIZURES, ABSENT LANGUAGE, AND BEHAVIORAL ABNORMALITIES
Parent terms: is a autosomal recessive intellectual developmental disorder
